signal recognition particle, endoplasmic reticulum targeting
Homo sapiens, Harmonizome dataset GO Cellular Component Annotations 2015

A ribonucleoprotein particle of 325 kDa composed of a 7S (300 nucleotide) RNA molecule and a complex of six different polypeptides. This binds both to the N-terminal signal peptide for proteins destined for the endoplasmic reticulum as they emerge from the large ribosomal subunit and also to the ribosome. This binding arrests further translation thereby preventing the proteins from being released into the cytosol. The SRP-ribosome complex then diffuses to the endoplasmic reticulum where it is bound to the signal recognition particle receptor, which allows resumption of protein synthesis and facilitates the passage of the growing polypeptide chain through the translocon. Through a process involving GTP hydrolysis, the SRP-SRP receptor complex dissociates and SRP returns to the cytosol. Of the six polypeptides of SRP the 54 kDa subunit (SRP54) is the central player. It contains an N-terminal GTPase domain and a C-terminal domain that binds directly to the signal peptide and the SRP RNA. Examples of this component are found in Mus musculus, Saccharomyces cerevisiae and Arabidopsis thaliana. (Gene Ontology, GO_0005786)

Link: http://amigo.geneontology.org/amigo/term/GO:0005786
Set type: cellular component

Genes (6):
- SRP9 (signal recognition particle 9)
- SRP68 (signal recognition particle 68)
- SRP19 (signal recognition particle 19)
- SRP72 (signal recognition particle 72)
- SRP54 (signal recognition particle 54)
- SRP14 (signal recognition particle 14)
